Protobothrops mangshanensis: curated Gene Ontology annotations
Source: UniProt-GOA
Evidence codes: EXP inferred from experiment

extracellular region (cellular component, GO:0005576)
- P84776 (Basic phospholipase A2 homolog zhaoermiatoxin): located in, EXP PMID:16635500
